Organism: Homo sapiens
Source: Harmonizome dataset GO Biological Process Annotations 2015
Set type: biological process

Genes (35):
- IFNE (interferon epsilon)
- IFNA8 (interferon alpha 8)
- LEF1 (lymphoid enhancer binding factor 1)
- IFNA21 (interferon alpha 21)
- PRKCD (protein kinase C delta)
- BAX (BCL2 associated X, apoptosis regulator)
- IFNA17 (interferon alpha 17)
- CD79A (CD79a molecule)
- IFNA5 (interferon alpha 5)
- CTPS1 (CTP synthase 1)
- IL7R (interleukin 7 receptor)
- IFNA7 (interferon alpha 7)
- BCL2 (BCL2 apoptosis regulator)
- IFNA14 (interferon alpha 14)
- GAPT (GRB2 binding adaptor protein, transmembrane)
- MS4A1 (membrane spanning 4-domains A1)
- PLCL2 (phospholipase C like 2)
- IFNA6 (interferon alpha 6)
- PTPRC (protein tyrosine phosphatase receptor type C)
- IL10 (interleukin 10)
- CR2 (complement C3d receptor 2)
- HSPD1 (heat shock protein family D (Hsp60) member 1)
- TLR4 (toll like receptor 4)
- IFNA4 (interferon alpha 4)
- IFNB1 (interferon beta 1)
- IFNW1 (interferon omega 1)
- ABL1 (ABL proto-oncogene 1, non-receptor tyrosine kinase)
- CD180 (CD180 molecule)
- MEF2C (myocyte enhancer factor 2C)
- CD40LG (CD40 ligand)
- IFNA16 (interferon alpha 16)
- IFNK (interferon kappa)
- IFNA10 (interferon alpha 10)
- RAG2 (recombination activating 2)
- CD40 (CD40 molecule)

Gene set: b cell proliferation
The expansion of a B cell population by cell division. Follows B cell activation. (Gene Ontology, GO_0042100)
Link: http://amigo.geneontology.org/amigo/term/GO:0042100
